Organism: Rattus norvegicus
Source: Rat Genome Database disease ontology annotations
Evidence codes: ISO sequence orthology

Genes annotated directly (1):
- Selenbp1 (selenium binding protein 1): ISO from OMIM; ISO from ClinVar PMID:25741868

Disease: Extraoral Halitosis due to Methanethiol Oxidase Deficiency
Identifier: DOID:9009235
Synonyms: EHMTO; EXTRAORAL HALITOSIS WITH DIMETHYLSULFOXIDURIA; METHANETHIOL OXIDASE DEFICIENCY; MTO DEFICIENCY; SELENBP1-RELATED CONDITION
Parent terms: is a Halitosis
